# Aland Island eye disease

Organism: Mus musculus
Source: Alliance of Genome Resources disease annotations
Evidence codes: IEA electronic annotation

An eye disease characterized by fundus hypopigmentation, decreased visual acuity, nystagmus, astigmatism, myopia and defective darkness adaptation and has material basis in mutation in the CACNA1F gene.

Associated genes (1):
- Cacna1f (calcium channel, voltage-dependent, alpha 1F subunit): implicated via orthology, IEA based on CACNA1F (Hsa)

Identifier: DOID:0050630
Synonyms: AIED; Forsius-Eriksson syndrome; Forsius-Eriksson type ocular albinism; ocular albinism, type II
Parent terms: is a X-linked recessive disease; is a retinal disease; is a Albinism
